Compound: PD226061
Species: Homo sapiens
Database: Probes & Drugs

Targets (20):
- TGR: biochemical pActivity 5.45
- L3MBTL1 (L3MBTL histone methyl-lysine binding protein 1): biochemical pActivity 4.85
- RUNX1 (RUNX family transcription factor 1): biochemical pActivity 5.47
- HSD17B10 (hydroxysteroid 17-beta dehydrogenase 10): biochemical pActivity 5.9
- KMT2A (lysine methyltransferase 2A): biochemical pActivity 4.95
- MAPT (microtubule associated protein tau): biochemical pActivity 4.7
- CASP7 (caspase 7): biochemical pActivity 5.8
- UBA2 (ubiquitin like modifier activating enzyme 2): biochemical pActivity 5.22
- CASP1 (caspase 1): biochemical pActivity 5.8
- AMPC: biochemical pActivity 4.0
- HPGD (15-hydroxyprostaglandin dehydrogenase): biochemical pActivity 4.65
- RORC (RAR related orphan receptor C): biochemical pActivity 5.12
- KDM4E (lysine demethylase 4E): biochemical pActivity 4.9
- CBFB (core-binding factor subunit beta): biochemical pActivity 5.47
- BLM (BLM RecQ like helicase): biochemical pActivity 5.15
- POLB (DNA polymerase beta): biochemical pActivity 4.75
- MEN1 (menin 1): biochemical pActivity 4.95
- SAE1 (SUMO1 activating enzyme subunit 1): biochemical pActivity 5.22
- FFP: biochemical pActivity 4.4
- ALDH1A1 (aldehyde dehydrogenase 1 family member A1): biochemical pActivity 4.9
